microRNA set: SELENOF
Species: Homo sapiens
Database: miEAA, miRTarBase mature

microRNAs (9):
hsa-miR-4661-3p hsa-miR-8065 hsa-miR-550b-3p hsa-miR-4693-5p hsa-miR-4639-3p hsa-miR-6794-3p hsa-miR-5585-3p hsa-miR-1183 hsa-miR-4635
